# ZNF610 (zinc finger protein 610)

Organism: Homo sapiens
Source: ChEA3 tissue library, circulatory
Content: genes co-expressed with the factor in samples of this tissue

Co-expressed genes (300):
CTD-2410N18.1 ATP5MC2P4 ST13P19 RP11-392P7.1 HNRNPA1P39 ATP5MC2P1 RPL7P56 RPL17P43 GAPDHP24 RP1-37E16.12 RPL3P12 ST13P10 RPS4XP1 EEF1GP4 RPS3P6 MYOZ3 ANKFN1 RP11-759L5.2 RPL21P134 AF196972.4 GYG1P3 ST13P5 SLC25A5P8 RP11-1036F1.1 RPL9P32
CLIC1P1 RP11-106M7.4 RPL7P15 RP3-522P13.1 RPL21P111 YWHAZP5 RP11-356M20.2 EEF1B2P2 RPL7P24 CTD-2161E19.1 RPS3AP14 RP5-837M10.1 RP11-333A23.1 RP11-278C7.1 RP11-62H7.2 RP11-77G22.2 OSTCP2 RPL21P71 ST13P21 KRT18P7 RPS7P5 RP11-384C12.1 RP11-448N11.2 ATP5MGP3 RP11-500M8.6
RP11-573G6.2 ATP5F1AP3 SLC25A5P4 NDUFAF4P2 DENND10P1 RP3-455H14.1 EIF4EP5 HNRNPA1P73 AC009263.2 HMGB1P42 CNOT7P1 HNRNPA1P58 AC108039.1 ALDOAP1 RP11-1084J3.1 RPL36P16 SEPTIN7P5 RP11-477G18.1 SDAD1P2 RPL23AP85 RP11-809H16.3 RP11-449L13.2 HSPA8P7 HAUS1P2 FDPSP1
COX6A1P3 RP11-552J9.9 GLULP6 NLRP13 TUBBP6 MED28P8 AC073465.1 SEPTIN14P1 ARL2BPP6 SEPTIN14P24 RP11-697N18.2 AP000275.64 AC011998.2 OR11K2P THAP12P5 SPAG11A RP11-359P18.1 RP11-170L3.7 RP11-486M3.2 RP11-400K9.2 DSG4 PKD1L3 AP000593.5 OR4F4 RP11-429P7.1
RPLP0P7 RPL23AP74 OR4F5 RP11-321L2.3 RBISP1 OR5AZ1P SDAD1P3 GPX6 TPT1P14 DNAJA1P1 OR4F17 RP11-114F3.2 ABCD1P2 RP11-812E19.5 ERHP1 RNASEH1P2 MTND2P31 CTC-523E23.10 IGHV3-16 RAC1P5 XXBAC-BPGBPG24O18.1 RP11-42O15.2 USP8P1 ST13P11 RP11-760D2.13
FDPSP3 RP11-417L14.1 RPL23AP29 RP11-204C16.4 NANOGNB HMGN2P19 AC105402.2 UBE2NP1 CELA3A RPL7P45 HNRNPDLP2 HMGB1P26 SEPTIN7P4 SORCS3 PAICSP3 NPM1P28 OXT RP5-878I13.1 HMGB1P48 CTD-2270N23.1 NPM1P45 PSMD12P1 CTB-1144G6.5 RP11-397E7.1 ATP6V0E1P2
HNRNPKP2 RBMXP4 RPL23AP61 MED15P7 RPS7P13 RP11-156F23.2 RP11-254G11.1 KRT18P37 RPL7P6 YTHDF2P1 RP11-379B18.1 C14orf39 GNG5B SUMO2P20 AC092573.2 RP11-144O23.8 RP11-136I13.1 CYP51A1P1 RP11-534L20.4 ACSBG2 FABP5P2 RP11-1166P10.6 RP11-760D2.7 RPL23AP15 RPS3AP32
RP11-481K9.4 RP11-560B16.5 UBA52P3 LILRP1 TUBAP4 GRM5 C4orf50 RP11-195B21.3 RP3-467N11.2 CFL1P6 RPF2P1 RP11-90E9.1 RP11-382N13.3 RP11-669B18.1 RP11-349N19.2 RP3-406A7.3 DUTP1 SLC25A5P3 RP11-204K16.1 AD000091.3 LDHBP2 SPCS2P3 RP11-665C16.1 GYG1P1 RP11-744K17.8
CLCN3P1 RP11-84C10.1 HMGN2P6 AC010468.1 CD46P1 ST13P12 CTD-2666L21.1 AP1B1P1 RP11-83M16.3 RPS27AP1 RP11-213G2.5 RPL5P33 AKAP17BP RPL7AP26 SKA2P1 TBC1D26 VDAC1P11 RP11-142C4.4 RP11-330L19.1 RPL36AP26 AD000671.6 MDGA2 CTD-3145H4.1 RPL23AP52 OSTCP6
TPTE LYPLA1P3 RPL21P67 TWF1P1 DCAF13P1 C12orf56 RP11-123M21.2 VPS26AP1 RPL15P2 USP9YP4 TMPRSS15 POU5F1P5 RP11-1018J11.1 RPS26P54 RPL10P15 ZNF214 YWHAZP4 GLRX3P2 RBMS2P1 RSPH9 BCAP31P1 RP4-764D2.1 HSP90AA5P RP11-85G20.1 RPL21P110
RPL5P24 PSMC1P11 RP11-134K13.2 AC096664.1 RP11-477G18.2 RP13-258O15.1 THAP9 RP11-393N4.2 RPL29P2 RP11-51L5.3 TPTE2 RPL13AP17 SUCLA2P1 RP11-229M1.2 CTD-3131K8.1 RPL3P5 POLR3F RPL7P22 RP11-522B15.6 CTC-512J14.5 ATP5MGP4 TRIM60P14 RGPD4 RP11-651P23.2 PRMT8
ZP2 EIF2S2P2 MAGOH3P RP11-546B8.5 AC020983.5 BRD7P2 RP11-163G10.2 PSMD8P1 RP11-16F15.2 SMARCE1P5 RPL23AP28 NPM1P34 HYAL4 GLRXP3 H2AZP3 ATP8A2P3 RPL12P35 XRCC6P4 RP11-1221G12.2 RPL7P38 RPL6P30 RPS3AP39 RP11-56B16.2 RPL26P37 RBBP4P5
